Organism: Arabidopsis thaliana
Source: Plant Cistrome DAP-seq (O'Malley et al. 2016) (part 2 of 2)
Assay: DAP-seq on native, methylated leaf genomic DNA
Peaks: 9550
Target rule: peak summit from 1,000 bp upstream to 200 bp downstream of the gene start

Genes with a peak near their start, continued:
AT4G15650, AT4G15680, AT4G15690, AT4G15720, AT4G16000, AT4G16080, AT4G16090, AT4G16162, AT4G16235, AT4G16240, AT4G16490, AT4G16563, AT4G16680, AT4G16750, AT4G17210, AT4G17215, AT4G17486, AT4G17850, AT4G17900, AT4G17998, AT4G18000, AT4G18230, AT4G18422, AT4G18501, AT4G18520,
AT4G18660, AT4G18680, AT4G18850, AT4G18870, AT4G19190, AT4G19380, AT4G19430, AT4G19480, AT4G19500, AT4G19550, AT4G19580, AT4G19740, AT4G19760, AT4G19800, AT4G19940, AT4G20200, AT4G20310, AT4G20362, AT4G20830, AT4G20880, AT4G21216, AT4G21366, AT4G21660, AT4G22060, AT4G22170,
AT4G22214, AT4G22217, AT4G22235, AT4G22520, AT4G22592, AT4G22770, AT4G22870, AT4G22990, AT4G23040, AT4G23080, AT4G23110, AT4G23340, AT4G23490, AT4G23520, AT4G23610, AT4G24050, AT4G24110, AT4G24410, AT4G24420, AT4G24480, AT4G24644, AT4G24780, AT4G24973, AT4G25170, AT4G25225,
AT4G26030, AT4G26225, AT4G26230, AT4G26280, AT4G26385, AT4G26390, AT4G26485, AT4G26660, AT4G26670, AT4G26810, AT4G26820, AT4G26910, AT4G27130, AT4G27620, AT4G27652, AT4G27657, AT4G27700, AT4G27885, AT4G27890, AT4G28140, AT4G28180, AT4G28181, AT4G28397, AT4G28703, AT4G28770,
AT4G28775, AT4G28815, AT4G28920, AT4G28930, AT4G29200, AT4G29370, AT4G29440, AT4G29630, AT4G29654, AT4G29700, AT4G29930, AT4G29950, AT4G30030, AT4G30050, AT4G30090, AT4G30370, AT4G30670, AT4G30680, AT4G30690, AT4G30800, AT4G31130, AT4G31270, AT4G31280, AT4G31290, AT4G31330,
AT4G31620, AT4G31630, AT4G31640, AT4G31680, AT4G31875, AT4G31880, AT4G31895, AT4G32060, AT4G32080, AT4G32100, AT4G32190, AT4G32285, AT4G32330, AT4G32340, AT4G32370, AT4G32800, AT4G32920, AT4G32990, AT4G33467, AT4G33480, AT4G33500, AT4G33730, AT4G33920, AT4G33930, AT4G33940,
AT4G33980, AT4G34170, AT4G34330, AT4G34750, AT4G34920, AT4G35510, AT4G35837, AT4G35840, AT4G36180, AT4G36460, AT4G36500, AT4G36770, AT4G37170, AT4G37175, AT4G37180, AT4G37190, AT4G37210, AT4G37220, AT4G37432, AT4G38520, AT4G39060, AT4G39190, AT4G39270, AT4G39361, AT4G39420,
AT4G39760, AT4G39820, AT4G39830, AT4G39970, AT5G01140, AT5G01215, AT5G01225, AT5G01280, AT5G01290, AT5G01300, AT5G01880, AT5G02000, AT5G02210, AT5G02240, AT5G02420, AT5G02430, AT5G02460, AT5G02580, AT5G02610, AT5G02811, AT5G02860, AT5G02940, AT5G02950, AT5G03020, AT5G03220,
AT5G03230, AT5G03250, AT5G03330, AT5G03660, AT5G03775, AT5G03837, AT5G03920, AT5G03930, AT5G03970, AT5G04020, AT5G04045, AT5G04160, AT5G04170, AT5G04250, AT5G04347, AT5G04550, AT5G04750, AT5G04780, AT5G05180, AT5G05220, AT5G05880, AT5G05965, AT5G06020, AT5G06030, AT5G06370,
AT5G06380, AT5G06560, AT5G06660, AT5G06730, AT5G06800, AT5G06830, AT5G07620, AT5G07625, AT5G07630, AT5G07842, AT5G07850, AT5G07940, AT5G08240, AT5G08360, AT5G08520, AT5G08630, AT5G08690, AT5G09445, AT5G09620, AT5G09630, AT5G10060, AT5G10625, AT5G10750, AT5G10780, AT5G10800,
AT5G11230, AT5G11325, AT5G11840, AT5G11930, AT5G12010, AT5G12060, AT5G12270, AT5G12300, AT5G12900, AT5G12960, AT5G13430, AT5G13590, AT5G13600, AT5G13830, AT5G13920, AT5G13950, AT5G14140, AT5G14360, AT5G14370, AT5G14480, AT5G14730, AT5G14970, AT5G15000, AT5G15010, AT5G15110,
AT5G15190, AT5G15400, AT5G15670, AT5G15780, AT5G15980, AT5G16070, AT5G16453, AT5G16610, AT5G16680, AT5G16810, AT5G17340, AT5G17460, AT5G17470, AT5G17500, AT5G17720, AT5G17840, AT5G18420, AT5G18450, AT5G18525, AT5G18540, AT5G18750, AT5G18760, AT5G18770, AT5G18840, AT5G18990,
AT5G19130, AT5G19172, AT5G19250, AT5G19630, AT5G19700, AT5G20120, AT5G22140, AT5G22150, AT5G22160, AT5G22520, AT5G22600, AT5G22670, AT5G22780, AT5G22850, AT5G22890, AT5G22920, AT5G22960, AT5G22990, AT5G23035, AT5G23240, AT5G23360, AT5G23550, AT5G23575, AT5G23850, AT5G24180,
AT5G24210, AT5G24370, AT5G24390, AT5G25210, AT5G25240, AT5G25270, AT5G25280, AT5G25310, AT5G25320, AT5G25360, AT5G25400, AT5G25410, AT5G25420, AT5G25490, AT5G25960, AT5G25970, AT5G26150, AT5G26250, AT5G26262, AT5G26290, AT5G26320, AT5G26330, AT5G26610, AT5G26617, AT5G26630,
AT5G26670, AT5G27280, AT5G27330, AT5G27340, AT5G27530, AT5G27750, AT5G27770, AT5G27820, AT5G27970, AT5G28000, AT5G28150, AT5G28288, AT5G28300, AT5G28400, AT5G28885, AT5G30490, AT5G30495, AT5G30520, AT5G33421, AT5G34780, AT5G35100, AT5G35120, AT5G35170, AT5G35480, AT5G35560,
AT5G35698, AT5G35910, AT5G35995, AT5G36000, AT5G36080, AT5G36240, AT5G36260, AT5G37150, AT5G37360, AT5G37380, AT5G37440, AT5G37475, AT5G37560, AT5G37795, AT5G37890, AT5G37940, AT5G38100, AT5G38212, AT5G38260, AT5G38270, AT5G38290, AT5G38350, AT5G38440, AT5G38510, AT5G38520,
AT5G38550, AT5G38600, AT5G38690, AT5G38750, AT5G38810, AT5G38960, AT5G39010, AT5G39120, AT5G39240, AT5G39560, AT5G39570, AT5G39840, AT5G39910, AT5G39980, AT5G39990, AT5G40150, AT5G40155, AT5G40180, AT5G40270, AT5G40275, AT5G40290, AT5G40316, AT5G40340, AT5G40348, AT5G40470,
AT5G40620, AT5G41130, AT5G41320, AT5G41430, AT5G41450, AT5G41460, AT5G41490, AT5G41590, AT5G41630, AT5G41690, AT5G41720, AT5G41800, AT5G41830, AT5G41940, AT5G41992, AT5G42000, AT5G42203, AT5G42223, AT5G42310, AT5G42320, AT5G42350, AT5G42370, AT5G42420, AT5G42470, AT5G42910,
AT5G42955, AT5G43150, AT5G43260, AT5G43390, AT5G43401, AT5G43550, AT5G43560, AT5G43670, AT5G43830, AT5G43920, AT5G44060, AT5G44150, AT5G44260, AT5G44345, AT5G44450, AT5G44572, AT5G44582, AT5G44585, AT5G44690, AT5G44705, AT5G44710, AT5G44760, AT5G44770, AT5G44830, AT5G44910,
AT5G44950, AT5G44973, AT5G45120, AT5G45240, AT5G45275, AT5G45440, AT5G45450, AT5G45690, AT5G45700, AT5G45840, AT5G45850, AT5G46040, AT5G46060, AT5G46130, AT5G46260, AT5G46310, AT5G46520, AT5G46550, AT5G46560, AT5G46600, AT5G46640, AT5G46650, AT5G46720, AT5G46840, AT5G46871,
AT5G46890, AT5G46950, AT5G47060, AT5G47090, AT5G47170, AT5G47290, AT5G47300, AT5G47430, AT5G47435, AT5G47930, AT5G48270, AT5G48320, AT5G48420, AT5G48590, AT5G48595, AT5G48655, AT5G48680, AT5G48710, AT5G48900, AT5G49015, AT5G49120, AT5G49130, AT5G49334, AT5G49380, AT5G49420,
AT5G49525, AT5G49600, AT5G49640, AT5G50060, AT5G50345, AT5G50350, AT5G50360, AT5G50361, AT5G50450, AT5G50500, AT5G50840, AT5G51030, AT5G51390, AT5G51410, AT5G51470, AT5G51500, AT5G51570, AT5G51590, AT5G51650, AT5G51790, AT5G51930, AT5G52020, AT5G52330, AT5G52530, AT5G52690,
AT5G52840, AT5G52880, AT5G52940, AT5G53045, AT5G53140, AT5G53480, AT5G53592, AT5G53900, AT5G53905, AT5G53910, AT5G53920, AT5G53940, AT5G53960, AT5G54067, AT5G54215, AT5G54460, AT5G54540, AT5G54870, AT5G54930, AT5G54970, AT5G55400, AT5G55410, AT5G55560, AT5G55650, AT5G55660,
AT5G55750, AT5G55856, AT5G55970, AT5G56060, AT5G56200, AT5G56240, AT5G56260, AT5G56350, AT5G56368, AT5G56390, AT5G56430, AT5G56480, AT5G57010, AT5G57060, AT5G57150, AT5G57210, AT5G57340, AT5G57345, AT5G57500, AT5G57565, AT5G57640, AT5G57650, AT5G57655, AT5G57790, AT5G58370,
AT5G58420, AT5G58800, AT5G58830, AT5G59000, AT5G59100, AT5G59105, AT5G59110, AT5G59490, AT5G59500, AT5G59930, AT5G59950, AT5G60390, AT5G60548, AT5G60760, AT5G61470, AT5G61590, AT5G61620, AT5G61710, AT5G61865, AT5G61890, AT5G61910, AT5G61920, AT5G62280, AT5G62300, AT5G62330,
AT5G62360, AT5G62440, AT5G62460, AT5G62830, AT5G62865, AT5G62910, AT5G63070, AT5G63087, AT5G63190, AT5G63230, AT5G63250, AT5G63260, AT5G63340, AT5G63490, AT5G63500, AT5G63940, AT5G63990, AT5G64395, AT5G64400, AT5G64590, AT5G65040, AT5G65166, AT5G65207, AT5G65300, AT5G65305,
AT5G65500, AT5G65660, AT5G66053, AT5G66558, AT5G66562, AT5G66564, AT5G66567, AT5G66568, AT5G66580, AT5G66675, AT5G66710, AT5G67000, AT5G67340, AT5G67488, AT5MAT, AtATG18a, ATB' ALPHA, ATC, ATCRT1, ATE1, ATG8B, ATG8D, ATGA2OX3, ATHAL3B, ATHM2,
ATI2, ATK3, ATL15, ATL2, ATL6, ATM1, ATMS1, ATOBGM, ATOZI1, ATPD, ATPI4K ALPHA, ATPK7, ATPMEPCRC, ATSAC1, ATSYTF, ATTRX4, ATX1, AUF2, AVP1, AXR1, AZG2, BAG6, BAS1, BBX13, BBX14,
BBX28, BBX29, BBX8, BET9, BETA-TIP, BG3, BG5, BGAL10, BGAL15, BGAL4, BGAL7, BGL2, BGLU27, BGLU34, BGLU6, BHLH100, bHLH104, bHLH121, BIGYIN, BIP1, BLH2, BLH4, BLH7, BNQ2, BOA,
BON3, BOP2, BOR1, BPC2, BPM6, BPS1, BR6OX1, BR6OX2, BRC1, BRD4, BRG1, BRL3, BSK2, BT4, BUB3.1, BUB3.2, bZIP4, c-NAD-MDH2, C/VIF1, CAF1, CAF2, CAK4, CAM4, CAM6, Cand1,
Cand3, CAO, CARA, CAS1, CASP1, CAT3, CAT6, CAT8, CAX5, CBF1, CBF2, CBL2, CBL9, CBP20, CBSX3, CCB4, CCL, CCR1, CDC20.3, CDC27a, CDC6, CDKD1;3, CDKE;1, CDR1, CDS1,
CDS5, CER3, CEV1, CHL, CHR23, CHUP1, CHX15, CHX18, CHX9, CIA2, CID3, CID5, CID6, CID7, CID9, CIPK1, CIPK17, CIPK20, CIPK21, CIPK26, CIPK7, CJD1, CK1, CKB1, ckl5,
ckl7, ckl8, CKS, CKS1, CKX2, CLA1, CLC-C, CLE12, CLE14, CLE6, CLS, CM3, CML43, CMPG2, CNGC3, CNX2, COBL10, COL9, COPT2, COPT3, COR15B, COR27, COR47, CP1, CP12-1,
CP29, CPK13, CPK19, CPK21, CPK27, CPK30, CPK31, CPK4, CPL1, CPN60B, CPNIFS, CPSF160, CPSRP54, cPT1, CPZ, CRA1, CRCK2, CRD1, CRF10, CRF2, CRF3, CRK18, CRK19, CRR7, CRT1,
CRY1, CRY2, CSLA02, CSLB03, CSLC12, CSLG3, CSN6B, CSP41A, CSTF64, CSTF77, CUL2, CWLP, CXXS1, CYC1BAT, CYC3B, CYCA3;1, CYCD4;1, CYCD4;2, CYCD6;1, CYCH;1, CYCJ18, CYCT1;2, CYCT1;3, CYP702A2, CYP705A2,
CYP705A22, CYP705A25, CYP705A3, CYP705A32, CYP706A1, CYP706A6, CYP707A1, CYP709B3, CYP710A4, CYP714A2, CYP718, CYP71B11, CYP71B20, CYP71B22, CYP71B25, CYP71B26, CYP71B35, CYP71B38, CYP71B5, CYP722A1, CYP724A1, CYP72A10, CYP72A14, CYP76C1, CYP79B2,
CYP79C1, CYP81D2, CYP81D5, CYP81F3, CYP86C4, CYP89A6, CYP89A9, CYP94D2, CYP96A10, CYP96A8, CZF1, D27, D6PK, DA1, DAD2, DAG2, DAL1, DAW1, DAZ3, DD18, DD46, DECOY, DEG1, DEG4, DET1,
DFC, DFL2, DGK2, DGK3, DHS1, DHS2, DIC3, DIN10, DIP2, DIR5, DIS2, DiT2.2, DJ1B, DML3, DMT2, DND1, DOF4.3, DOF4.5, DOF4.7, DREB2A, DREB2B, DREB2C, DRP3B, DRP4C, DSS1(I),
DTX35, DWA1, DYL1, E1 ALPHA, E13L3, EB1a, ECA4, ECIP1, ECT4, EDA11, EDA5, EGY1, EHB1, EHD2, EIF3B-2, EIL1, EIR1, ELF4, ELF4-L4, ELF5, ELP1, ELP6, emb1138, EMB1241, emb1345,
emb1967, EMB2016, emb2386, emb2394, EMB2777, EMB2816, EMB3111, EMB3123, EME1B, ENODL18, ENODL5, EPR1, ERA1, ERD15, ERD3, ERF1, ERF38, ERMO2, ESL1, ETFALPHA, ETR1, ETR2, EXL2, EXL5, EXLA1,
EXLB1, EXO70A2, EXO70D2, EXO70E1, EXO70E2, EXO70F1, EXPB1, F3H, FAD5, FAR1, FBD1, FBP, FEI2, FIP1, FK, FKF1, FLA10, FLA20, FLA7, FLS1, FLS2, FMO, FNR2, FPF1, FRA8,
FRK1, FRO5, FRO8, FT1, FTRA1, FTRA2, FUC95A, FUT3, FYD, FZR2, G4, GA2, GA20OX5, GA2OX6, GAD2, GAD5, GAE6, GAMMA-VPE, GASA5, GATA11, GATA20, GATA29, GATA5, GATL7, GBF1,
GBF4, GC1, GCT, GDPD2, GDU3, GDU5, GER3, GEX1, GF14 PHI, GGPS1, GGT4, GH3.4, GH9B11, GH9B17, GH9B9, GI, GID1C, GLE1, GLIP1, GLK2, GLL22, GLP4, GLR1.1, GLR3.4, GLTP3,
GLX2-1, GN, GNC, GolS10, GPT, GPT2, GPX1, GPX2, GPX6, GR-RBP2, GRF1, GRF13, GRIK1, GRIK2, GRP14, GRP2, GRP7, GrxC5, GSL05, GSR 1, GSTF9, GSTU26, GT18, GTC2, GTR1,
GulLO4, GulLO7, GUS3, HA1, HA3, HA5, HA7, HAF01, HAI2, HAM3, HAT14, HAT22, HB-2, HB18, HB32, HBP5, HCC1, HCF164, HCF243, HDA15, HDA2, HDG11, HDG8, HEMA1, HERK1,
HESO1, HHP4, HINT4, HIPP21, HMGB3, HMGB4, HMT-1, Hop3, HRS1, HSC70-1, HSF3, HSFA2, HSFA6B, HSFA8, HSL1, HSP1, HTB9, HTR12, HVA22E, HVA22J, HVT1, HXK3, IAA1, IAA16, IAA2,
IAA5, IAA6, IAMT1, ICME-LIKE2, ICS2, IDD2, IDD5, IDH1, IDL4, IGMT5, IGPD, IKU1, ILL6, INT2, INT3, INV-E, INVH, IP5PII, IPT4, IPT5, iqd15, IQD28, IQD31, IRE, IREG3,
J11, J8, JAL34, JMJD5, KASI, KCO1, KCO6, KCS8, KEA5, KNAT3, KNAT5, KPL, KRP2, KUP9, LAC12, LAC6, LARP1c, LARP6c, LBD10, LBD25, LBD26, LBD32, LBD35, LBD40, LBD7,
LBD9, LCBK1, LCR1, LCR19, LCR27, LCR29, LCR3, LCR30, LCR36, LCR4, LCR42, LCR43, LCR44, LCR46, LCR48, LCR49, LCR5, LCR52, LCR53, LCR56, LCR59, LCR6, LCR69, LCR7, LCR72,
LCR73, LCR75, LCR84, LCR9, LCV2, LDOX, LEA14, LEA3, LECRKA4.2, LEJ1, LETM1, LFY, LGT5, LGT8, LHB1B1, LHCA4, Lhca5, LHCB2.1, LHCB2.3, LHCB4.3, LHT1, LHT2, LINC2, LKP2, LOH2,
LON3, LOX5, LPAT4, LPP2, LPR2, LSM1A, LSM3B, LSM8, LSP1, LST8-2, LUL3, LYK3, LYM2, LZF1, MAG2, MAKR6, MAM1, MAN5, MAP18, MAP1C, MAP65-7, MBD13, MBF1B, MCM5, MDP40,
MEA, MEE11, MEE14, MEE16, MEE18, MEE51, MEE56, MEE62, MEE69, MEF18, MEKK1, MEMB12, MES10, MES17, MES18, MET1, MFP1, MGP2, MGT5, MHX, MIA40, MIF2, MIF3, MIM, MINE1,
MIOX1, MIOX2, MIOX4, MIR157a, MIR159b, MIR167d, MIR169i, MIR169j, MIR172b, MIR319c, MIR396a, MIR397b, MIR414, MIR416, MIR777, MIR780, MIR857, MIRO1, MIS12, MKK10, MKS1, ML1, ML4, ML5, MLO1,
MLO9, MLP329, MLP43, mMDH1, MMH-1, MMT, MOR1, MOT1, MPK1, MPK18, MPK5, MPK7, MRU1, MSBP1, MSH5, MSL2, MSRB5, MSRB7, MT1C, MT2A, MTA, MTM2, MTO1, MTO2, MYB105,
MYB110, MYB111, MYB115, MYB118, MYB119, MYB12, MYB23, MYB27, MYB28, MYB29, MYB30, MYB3R2, MYB41, MYB59, MYB6, MYB64, MYB65, MYB68, MYB73, MYB74, MYB82, MYB84, MYB96, MYB98, MYB99,
MYBL2, MYC3, NAC007, NAC019, NAC046, NAC047, NAC050, NAC085, NAC089, NAC099, NAC100, NAC3, NACA2, NAGS2, NAI2, NAKR1, NAP12, NAPRT1, NAT7, NBR1, NCED2, NCED6, NEET, NEK1, NET1C,
NET2C, NET4A, NF-YA10, NF-YA5, NF-YA6, NF-YB4, NF-YC7, NHL25, NHL3, NHL8, NIA2, NIC3, NIG, NIMIN1, NIT3, NIT4, NLA, NLP7, nPAP, NPGR2, NPQ1, NPQ6, NPU, NPX1, NRPD2B,
NRPE7, NRT1.5, NRT2:1, NSP1, NST-K1, NTL8, NUB1, NUDT8, NYC1, OCT2, OFP3, OFP5, OFP7, OFP9, OMT1, OPT9, ORC3, OST1, OTLD1, OTP51, OTP84, OXS3, OZF2, P5CS1, PAC1,
PAD4, PAH2, PANK2, PAO1, PAP10, PAP11, PAP12, PAP3, PAP6, PAP7, PAPP2C, PARC6, PARP2, PATL1, PBL1, PBP1, PBS3, PC1, PCFS4, PCL1, PCN, PCR1, PCR2, PCS2, PD1,
PDC2, PDE135, PDE331, PDF2.1, PDIL5-2, PDIL5-3, PDK, PDLP6, PDX2, PECT1, PEL1, PEN3, PER4, PERK11, PEX12, PFA-DSP4, PFK3, PFK6, PFK7, PGL2, PGL34, PGM, PGP10, PGR5-LIKE A, PGRL1B,
PGSIP5, PHE1, PHS1, PHT1;2, PHT2;1, PHT3;2, PI4K GAMMA 7, PIA1, PIFI, PIL2, PIN1AT, PIN4, PIP1;4, PIP5K9, PIRL8, PKp3, PKR2, PKT3, PLA2-BETA, PLA2A, PLC1, PLC4, PLDP1, PLL1, PLPB,
Plsp2A, PME1, PME31, PMT1, PMT5, PMT6, PNC2, POLD4, PORA, PORB, PP2-A11, PP2-A12, PP2-A2, PP2-A3, PP2-A4, PP2-B12, PP2-B2, PP2A-1, PPC1, PPCK1, PPI2, PREP1, PrfB3, PRH75, PRMT11,
PRMT7, PROPEP3, PROT2, PRP39-2, PRP40A, PRR5, PRR7, PRR9, Prx37, PSAO, PSK4, PSS1, PTAC16, PTAC17, PTR6, PUB15, PUB39, PUM11, PUM12, PUM17, PUM7, PUM8, PUP1, PUP11, PUP3,
PUX1, PUX2, PUX4, PWD, PXMT1, PYL1, PYL12, PYL13, PYR1, QRT1, QUA3, QUL2, RAB7A, RABA1e, RABG3A, RABG3d, RABG3E, RAC10, RAC2, RALFL28, RALFL29, RALFL30, RALFL8, RAN1, RAN4,
RAP2.2, RAP2.9, RAPTOR1, RAV2, RBCS3B, RbcX1, RBE, RBL, RBL2, RBL3, RBP1, RBP47B, RBX1, RCAR3, RCE1, RCI2A, RCI2B, RCI3, RD19, RD21A, RD22, REV, RGE1, RGF8, RGP1,
RGXT1, RGXT3, RHA1A, RHA3A, RHB1A, RHL2, RHL41, RIN2, RING, RING1B, RIP1, RKP, RL6, RLP53, RLP54, RMA1, RMA3, RNEE/G, ROF1, ROPGEF7, ROT3, RPA1A, RPA70D, RPAC43, RPL15,
RPS18C, RR13, RR16, RR19, RR21, RR22, RR24, RRG, RS40, RSH2, RSH3, RSR4, RTFL11, RTFL2, RTFL21, RTFL8, RTV1, RUB1, RVE1, RVE2, SAB, SAC8, SAE2, SAG20, SAMC1,
SAP7, SAUR29, SBE2.1, SBH1, SBPASE, SBT4.13, SBT5.4, SC3, SCL14, scpl18, SCPL19, scpl21, scpl29, SCPL34, SCPL45, scpl48, SCPL9, SCRL10, SCRL16, SCRL19, SCRL20, SCRL5, SCRL6, SCRL7, SCRL9,
SDG11, SDG21, SDHAF2, SDP1, SEC1B, SEC3A, SEC61 BETA, SEH1H, SEP4, SERK5, SESA1, SEX1, SFP1, SFR2, SGF29b, SGS3, SGT1B, SHA1, SHI, SHM6, SHM7, SHP1, SHR, SK1, SK15,
SK9, sks16, sks18, sks5, SLAH4, SLD1, SLK1, SLT1, SMAP2, SMG7, SMO1-1, SMO2-1, SNAP33, SNC1, SNC4, SNL5, SnRK1.3, SNRK2.2, SNRK2.3, SNRK2.9, SNX1, SOB5, SOG1, SOL1, SOS3,
SOS4, SP1L1, SP1L5, SPL10, SPL3, SPO11-2, SPPL4, SPS1F, SPX1, SQE2, SR1, SRO1, SRP2, SRP3, SRT1, SS4, SSL2, SSP, STP14, STP2, SUC2, SULTR2;1, SUMM2, SUP, SUS1,
SUS4, SUV2, SUVH2, SUVH4, SUVH5, SUVH7, SUVH9, SVR1, SVR7, SWEET10, SWN, SYP21, SYP31, SYP41, TADA, TAG1, TBL14, TBL20, TCP16, TCP17, TCP2, TDR1, TET14, TET3, TET4,
TEX1, TFIIB, TGA10, TGA7, THI1, TKPR2, TLP4, TLP5, TLP7, TMK1, TMT1, TMT2, TNO1, TOC1, TOE3, TOM20-3, TOM2A, TOP1ALPHA, TOPP5, TOR, TPPG, TPR13, TPR3, TPR8, TPS03,
TPS1, TPS10, TPS21, TPS3, TPST, TPX1, TRANS11, TRB1, TRM10, TRN1, TRO, TRP1, TRZ1, TS1, TSB1, TSD2, TT4, TTL3, TTN1, TTN5, TTN7, TUB4, TUB9, TZP, UBC12,
UBC17, UBC25, UBC3, UBC31, UBC4, UBC8, UBP15, UBP19, UBP20, UBP5, UBQ10, UBQ13, UBQ14, UBQ3, UGT71B8, UGT73C1, UGT74F1, UGT75B2, UGT76D1, UGT78D2, UGT78D3, UGT80B1, UGT84A2, UGT84A3, UGT85A5,
UMAMIT10, UMAMIT38, UMAMIT43-psi, UMAMIT6, UNE11, UNE4, UPL7, UPP, UTR1, UTR6, UVR8, VAB3, VAMP713, VATG3, VDAC1, VEL3, VFB1, VGD1, VGDH1, VGT1, VHA-A1, VIN3, VIP5, VLN4, VPS15,
VPS2.1, VPS34, VPS54, VSR2, VTC2, WAV2, WCRKC1, WCRKC2, WIN1, WIP3, WLIM1, WNK8, WNK9, WOL, WR3, WRKY29, WRKY31, WRKY39, WRKY42, WRKY53, WRKY54, WRKY56, WRKY61, WRKY68, WRKY7,
WRKY74, WUS, XBAT35, XCP2, XERICO, XERO1, XLG2, XRN3, XTH28, XTH4, XYLT, YAK1, YUC1, YUC10, YUC2, YUC6, YUC8, Z-ISO, ZAP1, ZCF61, ZF2, ZIP10, ZML1

Regulon: AT4G01280 binding targets
Family: MYBrelated
Product: Homeodomain-like superfamily protein
GEO sample: GSM1925514
